Organism: Canis lupus familiaris
Source: Gene Ontology annotations
Aspect: biological process
Evidence codes: IBA biological aspect of ancestor; IEA electronic annotation

Genes annotated directly (1):
- TP53BP1 (tumor protein p53 binding protein 1): involved in, IBA; IEA

Genes annotated directly: involved in, IEA (6):
- TOPBP1 (DNA topoisomerase II binding protein 1)
- UVRAG (UV radiation resistance associated)
- XRCC6 (X-ray repair cross complementing 6)
- ZBTB7A (zinc finger and BTB domain containing 7A)
- LIG4 (DNA ligase 4)
- RNF168 (ring finger protein 168)

GO term: double-strand break repair via classical nonhomologous end joining
An instance of double-strand break repair via nonhomologous end joining that requires a number of factors important for V(D)J recombination, including the KU70/80 heterodimer (KU), XRCC4, ligase IV, and DNA-PKcs in mammals. It does not produce translocations (as opposed to the alternative nonhomologous end joining).
Identifier: GO:0097680
Synonyms: canonical nonhomologous end joining
Parent terms: is a double-strand break repair via nonhomologous end joining
